Disease: hypotrichosis-lymphedema-telangiectasia syndrome
Species: Homo sapiens
Database: Alliance of Genome Resources disease annotations
Description: A syndrome characterized by onset at birth or early childhood of progressive hypotrichosis, lymphedema, and telangiectasia that has material basis in homozygous or compound heterozygous mutation in the SOX18 gene on chromosome 20q13.33.
Identifier: DOID:0111361
Synonyms: HLTS
Parent terms: is a autosomal recessive disease; is a telangiectasis; is a syndrome; is a hypotrichosis; is a lymphedema
Child terms with annotated genes: hypotrichosis-lymphedema-telangiectasia-renal defect syndrome (1)
Evidence codes: IAGP association of genotype and phenotype

Associated genes (1):
- SOX18 (SRY-box transcription factor 18): implicated, IAGP PMID:12740761; IAGP
